Organism: Homo sapiens
Source: miEAA, NPInter mature

microRNAs (90):
hsa-miR-1227-3p, hsa-miR-1248, hsa-miR-125a-3p, hsa-miR-1263, hsa-miR-130a-3p, hsa-miR-130b-3p, hsa-miR-140-3p, hsa-miR-144-3p, hsa-miR-145-3p, hsa-miR-146a-3p, hsa-miR-147a, hsa-miR-147b-3p, hsa-miR-148a-3p, hsa-miR-149-3p, hsa-miR-154-3p, hsa-miR-155-3p, hsa-miR-15a-3p, hsa-miR-15b-3p, hsa-miR-16-1-3p, hsa-miR-16-2-3p, hsa-miR-193b-3p, hsa-miR-195-3p, hsa-miR-1972, hsa-miR-202-3p, hsa-miR-2054,
hsa-miR-20a-3p, hsa-miR-217-5p, hsa-miR-23a-3p, hsa-miR-23b-3p, hsa-miR-298, hsa-miR-3065-3p, hsa-miR-30a-3p, hsa-miR-30b-3p, hsa-miR-30c-1-3p, hsa-miR-30d-3p, hsa-miR-30e-3p, hsa-miR-3115, hsa-miR-3130-3p, hsa-miR-3170, hsa-miR-3180-3p, hsa-miR-3201, hsa-miR-331-3p, hsa-miR-338-3p, hsa-miR-340-3p, hsa-miR-374a-3p, hsa-miR-374b-3p, hsa-miR-383-5p, hsa-miR-424-3p, hsa-miR-4264, hsa-miR-4284,
hsa-miR-4308, hsa-miR-4317, hsa-miR-4318, hsa-miR-4326, hsa-miR-433-3p, hsa-miR-452-3p, hsa-miR-491-3p, hsa-miR-497-3p, hsa-miR-500a-3p, hsa-miR-501-3p, hsa-miR-532-3p, hsa-miR-542-3p, hsa-miR-548g-3p, hsa-miR-548l, hsa-miR-548n, hsa-miR-548v, hsa-miR-549a-3p, hsa-miR-569, hsa-miR-575, hsa-miR-577, hsa-miR-578, hsa-miR-586, hsa-miR-589-3p, hsa-miR-593-3p, hsa-miR-598-3p,
hsa-miR-607, hsa-miR-644a, hsa-miR-664a-3p, hsa-miR-670-3p, hsa-miR-7-1-3p, hsa-miR-7-2-3p, hsa-miR-759, hsa-miR-760, hsa-miR-767-3p, hsa-miR-876-3p, hsa-miR-888-3p, hsa-miR-892a, hsa-miR-921, hsa-miR-96-3p, hsa-miR-98-5p

microRNA set: ACER3
